# Dark cerumen

Organism: Homo sapiens
Source: Human Phenotype Ontology gene annotations

Abnormally dark color of cerumen (earwax), which is a waxy substance secreted in the ear canal that normally has a brown, orange, red, yellowish or gray.

Genes with this phenotype in their diseases (1):
- HGD (homogentisate 1,2-dioxygenase): Alkaptonuria (ORPHA:56, occasional); alkaptonuria (OMIM:203500, 6/13)

Identifier: HP:6000025
Synonyms: Dark earwax; Pigmented cerumen
Parent terms: is a Abnormal cerumen color
